Gene set: RFX6
Species: Mus musculus
Database: Enrichr library JASPAR PWM Mouse 2025
Set type: genes with a predicted binding motif of a transcription factor near the promoter
Resource: https://jaspar.elixir.no/

Genes (2499):
Aanat, Aars2, Aass, Aatf, Abca4, Abca9, Abcb10, Abcd4, Abcg1, Abhd16b, Abhd8, Abo, Abtb1, Abtb3, Acad10, Acbd4, Acd, Ace, Ackr2, Ackr4, Aco1, Acot1, Acot12, Acot4, Acox3,
Acrbp, Acsf2, Acsl1, Acss1, Actmap, Actr10, Actr3b, Actr6, Actrt1, Acvr2a, Ada, Adad2, Adam12, Adam22, Adam8, Adam9, Adamts17, Adamts3, Adamts1, Adamts5, Adamts8, Adamtsl5, Adcy6, Adcy8, Adgrb3, Adgre5,
Adgrl2, Adh7, Adipoq, Adipor2, Adpgk, Adrm1, Adsl, Afg2a, Agap3, Agbl3, Ager, Ahnak2, Aifm2, Ak1, Ak7, Akap12, Akap13, Akap14, Akap9, Akirin1, Akr1a1, Akr1b10, Alcam, Aldh16a1, Aldh1l2,
Aldh3b1, Aldh3b2, Alg8, Alg9, Alk, Alkal1, Alkbh2, Alkbh3, Alpk2, Alpk3, Alyref, Ambn, Ambra1, Amfr, Amh, Ampd3, Anapc7, Ang, Angptl1, Ankmy1, Ankrd13d, Ankrd37, Ankrd44, Ankrd53, Ankrd54,
Ankrd61, Ano4, Ano6, Anp32a, Anxa4, Anxa9, Ap3m2, Ap5s1, Apba3, Aplf, Apoa1, Apobec4, Apof, Apol7a, Apoo, Aprt, Aptx, Aqp9, Areg, Arf4, Arfgap1, Arhgap15, Arhgap20, Arhgap21, Arhgap29,
Arhgef2, Arhgef37, Arhgef40, Arhgef7, Arid1a, Arid4b, Arl11, Arl16, Arln, Armc12, Armc2, Armc7, Armh3, Arpc1a, Arpp19, Arr3, Arrdc4, Arsi, Artn, Arx, Asb14, Asb6, Asb8, Ascc1, Ascl5,
Asdurf, Aspg, Aspm, Aspscr1, Asrgl1, Asxl1, Atat1, Atf3, Atg2b, Atg4a, Atoh7, Atosa, Atp11c, Atp13a1, Atp1b3, Atp2a2, Atp2b3, Atp2b4, Atp4b, Atp5mc2, Atp5me, Atp6ap1, Atp6v0d2, Atp6v1d, Atp7a,
Atrn, Rad54l, Atxn3, Aurkaip1, Axdnd1, Azgp1, Azin2, B3galnt2, B3galt5, B3gat1, B3gat3, B3gnt7, B4galt1, B4galt7, Bad, Bag4, Bbs1, Bcl11b, Bcl2a1a, Bcl9, Bclaf1, Bcorl1, Bex3, Bhlha15, Bhlhe40,
Bhmt, Bicdl2, Bicra, Birc3, Birc6, Blcap, Blmh, Bmp6, Bmper, Bnip2, BOD1L1, Bola3, Bop1, Bpifa1, Bpifa3, Bpnt1, Bsph1, Bst2, Btbd17, Btbd9, Btnl4, Btnl9, BUB1B-PAK6, Bzw1, C1qa,
C1qc, C1ql1, C1qtnf1, C1qtnf3, C1qtnf5, C1ra, C4a, Ca12, Cabp4, Cacna1a, Cacna1h, Cacybp, Calca, Calhm5, Calm3, Calml4, CALML5, Caly, Camk1, Capn6, Card6, Carm1, Cars2, Casq1, Catspere1,
Catsperg2, Catsperz, Cbll1, Cbr1, Cc2d2a, Ccdc124, Ccdc127, Ccdc141, Ccdc150, Ccdc157, Ccdc160, Ccdc170, Ccdc186, Ccdc191, Ccdc196, Ccdc201, Ccdc30, Ccdc39, Ccdc40, Ccdc57, Ccdc60, Ccdc9, Ccdc90b, Ccdc97, Ccl2,
Ccl27a, CCL4L2, Ccl8, Ccnb2, Ccnb3, Ccnd1, Ccno, Ccny, Ccr3, Ccser1, Cct2, Cct7, Cd160, Cd2, Cd200r1, Cd207, Cd209a, Cd276, Cd300lf, Cd3e, Cd40lg, Cd55, Cd59a, Cd6, Cd8a,
Cd99l2, Cdadc1, Cdan1, Cdc42ep1, Cdc42ep5, Cdcp2, Cdh17, Cdhr1, Cdk16, Cdk9, Cdkl1, Cdkn2aip, Cdpf1, Ceacam20, Cebpa, Cebpg, Cebpzos, Cecr2, Cela3a, Celsr1, Cenpf, Cenpm, Cep112, Cep131, Cep15,
Cep164, Cep170, Cep290, Cep44, Cep97, Cept1, Cerk, Cers4, Ces1g, CES2, Cetn2, Cfap54, Cfap61, Cfap68, Cfh, Cfl2, Cgn, Chadl, Champ1, Chchd10, Chchd4, Chct1, Chd6, Chd8, Chek2,
Chia1, Chic1, Chmp2b, Chmp5, Chmp6, Chrm2, Chrna1, Chrnb1, Chrnd, Chst15, Chst4, Chsy3, Chtf18, Ciao2a, Cidea, Cimip1, Cimip7, Ciroz, Cirsr, Ckap2l, Cks1b, Clcc1, Clcn1, Clcnka, Cldn12,
Cldn14, Cldn19, CLDN34, Cldn9, Clec1a, Clec2l, CLEC4C, Clec9a, Clic1, Cln8, Clstn1, Clstn2, Cluh, Cmc1, Cmip, Cmss1, CMTM2, Cmya5, Cnga2, Cnmd, Cnot3, Cnot6, Cnot6l, Cnrip1, Cntln,
Cntn5, Coasy, Cobl, Cog7, Coil, Col12a1, Col4a3, Col4a4, Col6a3, Col6a5, Colec11, Colec12, Commd7, Commd9, Copb2, Coprs, Cops2, Cops3, Cops7b, Copz1, Copz2, Coq4, Coq7, Coq8b, Coq9,
Corin, Coro1a, Cotl1, Cox19, Cox5b, Cox6b1, Cox6c, Cox8a, Coxfa4, Cp, Cpa2, Cplane2, Cpne2, Cpox, Cpsf1, Cpvl, Crabp2, Creb3l4, Crkl, Crnkl1, Crtc1, Crygn, Crygs, Cryzl1, Csad,
Csdc2, Csrp1, Csta1, Cstpp1, CTAG1B, Ctdsp1, Ctdsp2, Ctdspl2, Ctnnd1, Ctns, Ctrb1, Ctsk, Cttn, Cttnbp2, Cuedc2, Cwc25, Cwc27, Cwf19l1, Cx3cr1, Cxadr, Cxcl12, Cxcl13, Cxcl5, Cxcr5, Cxxc1,
Cyb561a3, Cyp1a2, CYP2A7, Cyp2e1, CYP2F1, CYP2J2, CYP3A5, CYP4F12, Cyp4f18, CYP4F2, CYP4F8, Cyp8b1, Cytip, Cyth1, Dab2, Dach2, Dag1, Dagla, Dand5, Dapp1, Dazl, Dbt, Dclre1a, Dcp1b, Dct, Ddi2,
Ddias, Ddn, Ddrgk1, Ddx59, Decr1, Defa6, DEFB105B, DEFB116, DEFB119, DEFB132, DEFB135, DEFB136, Degs2, Dele1, Dennd1a, Dera, Dexi, Dffa, Dgat2l6, Dgcr2, Dhh, Dhrs7, Dhrs7c, Dhx29, Diablo,
Diaph1, Diaph3, Dido1, Dixdc1, Dlx2, Dmac2, Dmac2l, Dmap1, Dmrta1, Dmtf1, Dnaaf3, Dnaaf5, Dnaaf6, Dnaaf9, Dnah5, Dnah6, DNAH7, Dnai3, Dnaja1, Dnajc1, Dnajc10, Dnajc21, Dnajc5b, Dnajc7, Dnal1,
Dner, Dnlz, Dnm1l, Dnmt1, Doc2b, Dok7, Dolk, Dop1a, Dpep2, Dph5, Dpm2, Dpm3, Dpp3, Dppa4, Dpy19l1, Dpy19l3, Dpy19l4, Dpys, Dpysl2, Dqx1, Dram2, Drc1, Drc11, Drc11l, Drc4,
Drc5, Dscc1, Dtd1, Dtna, Dusp18, Dusp2, Dusp28, Dusp4, Dync1li2, Dync2i1, Dynlrb2, Dzip1l, E2f1, E2f4, E2f7, Ear3, Ears2, Ech1, Eda, Edar, Edrf1, Eea1, Eef1d, Efcab5, Efcab7,
Efcc1, Efhc2, Efna3, Efna4, Efnb2, Efr3b, Efs, Egfl6, Egfl7, Egfl8, Ehd3, Ehd4, Ei24, Eif1ax, Eif1b, Eif2b2, Eif2d, Eif2s1, EIF2S3B, Eif3j1, Eif3m, Eif4a3, Elapor1, Elavl2, Elmod2,
Elp3, Emc10, Emc3, Emc4, Emc9, Eml5, Endog, Endou, Eng, Enkd1, Eno1, Eno4, Enox1, Enpp5, Enthd1, Entpd4, Entpd5, Eny2, Epb41l3, Epb42, Epc2, Epha6, Ephx1, Epor, Eppk1,
Eps15l1, Eqtn, Erbb4, Erc2, Ercc1, Erg28, Ergic1, Ergic3, Erich6b, Esd, Esrra, Esx1, Esyt1, Esyt2, Etfb, Etv5, Evi5, Exo1, Exoc7, Exph5, Ext2, Extl2, Ezh2, Ezr, Fabp6,
Faim, Fam110a, Fam110b, Fam110c, Fam111a, Fam117b, Fam133b, Fam13b, Fam151b, Fam171a1, Fam171a2, Fam174a, Fam178b, Fam199x, Fam221a, Fam221b, Fam246a, FAM25G, FAM47E-STBD1, FAM86B1, Fam8a1, FAM90A19, FAM9B, Fancd2, Fancg,
Far2, Farp1, Farsb, Fasl, Fastkd2, Fat2, Fat4, Fbf1, Fbn2, Fbrsl1, Fbxl13, Fbxl18, Fbxl20, Fbxl5, Fbxo16, Fbxo42, Fbxo47, Fbxo8, Fbxw20, Fcamr, Fcer2a, Fdx1, Fem1c, Fer1l5, Fev,
Fgf12, Fgf13, Fgfbp3, Fgfrl1, Fgl1, Fhdc1, Fhod1, Firrm, Fkbp6, Flnb, Flot2, Flt1, Flywch1, Fmnl1, Fndc1, Fndc11, Fnip1, Foxa3, Foxp2, Foxr1, Fpr2, Frat1, FRG2C, Frzb, Fscn2,
Fscn3, Fsd1l, Fsd2, Fuca2, Fundc1, Fut9, Fxn, Fxyd7, Fzd8, G3bp2, G6pc3, Gab2, Gabrb2, Gabrr2, Gadd45g, Gak, Gal3st1, Gal3st3, Galnt11, Galnt18, Galntl6, Gan, Gapdh, Gapdhs, Garem1,
Garin1a, Garin1b, Garin5a, Gas2, Gatb, Gatd3a, Gatm, Gbgt1, Gbp2, Gbp6, Gcnt1, Gdap1l1, Rgs16, Gdf6, Gdnf, Gdpd1, Gdpd5, Gemin4, Gfer, Ggps1, Ggt5, Ggt6, Gimap1, Gimap6, Gins3,
Gjd3, Gkn1, Gldn, Glrx5, Gls2, Glt1d1, Glyr1, Gm2a, Gmds, Gmeb1, Gmnn, Gnal, Gnat1, Gng11, Gnpda1, Gnptg, Golga1, Golga3, Golga4, Golim4, Golm1, Gorasp1, Gp6, Gpam, Gpatch3,
Gpbar1, Gpc3, Gper1, Gpn1, Gpnmb, Gpr108, Gpr137, Gpr137c, Gpr139, Gpr142, Gpr37, Gpr55, Gpr61, Gprc5a, Gprc5b, Gprc5c, Gprin2, Gpsm2, Gpx2, Gpx4, Gpx6, Gramd4, Grb2, Grb7, Grhl2,
Grid2ip, Grin2a, Grk1, Grk6, Grpel2, Grsf1, Gsdma, Gsdmd, Gsdme, Gstm1, Gstm2, Gstm4, Gstt2, Gstt4, Gsx2, Gtf2f2, Gtf2h1, Gtpbp4, Gtsf1, Gys1, H1f8, H2ab2, H2ac4, H2al3, H2bc13,
H4C15, Havcr1, HBA2, HCAR3, Hdac3, Heatr3, Heatr4, Heatr5a, Hectd4, Heg1, Helz2, Hepacam, Herc3, Herc6, Hfe, Hgh1, Hgs, Hhipl1, Hic1, Hinfp, Hint3, HLA-DOA, HLA-DRB5, Hlcs, Hmbox1,
Hmgcl, Hmgcr, Hmgxb3, Hmmr, Hnf1a, Hnrnpa2b1, Hnrnpab, Hnrnpc, Hnrnpul2, Hoga1, Homer2, Hopx, Hoxb5, Hoxc13, Hoxc5, Hps5, Hpx, Hr, Hrc, Hs6st3, Hsbp1, Hsd17b13, Hsd3b1, Hsf1, Hsf5,
Hsh2d, Hspa12a, Hspa12b, Hspa14, Hspa4l, Hspa9, Hspb7, Hspbp1, Hspd1, Hspe1, Htr3a, Hyal2, Hyal3, Hycc2, Iah1, Ibtk, Ica1, Icam4, Icam5, Ifit2, Ifit3, Ifitm5, Ifna7, Ift27, Ift56,
Ift70b, Ift88, Igbp1, Igf1, Igfals, Igfbp1, Igfbp2, Il11, Il11ra1, Il17rb, Il2, Il2rb, Il4ra, Il5, Il6, Ing3, Inka2, Ino80b, Inpp5j, Inpp5k, Inppl1, INS, Insr, Insyn1, Ints6l,
Ints9, Ip6k1, Ip6k2, Iqub, Irf1, Irf2bp1, Irgm1, Isca1, Iscu, Isg15, Islr, Islr2, Ist1, Isx, Isyna1, Itga1, Itga8, Itgal, Itgax, Itgb3bp, Itih3, Itih5, Itm2b, Itpkb, Itpripl2,
Itsn1, Izumo1r, Jade3, Jagn1, Jak3, Jam3, Jkamp, Jmjd4, Jpt2, Jsrp1, Jup, Kat14, Kat6a, Kat6b, Katnal1, Katnip, Kcna10, Kcne3, Kcnip3, Kcnj13, Kcnj4, Kcnj9, Kcnk18, Kcnk2, Kcnmb3,
Kcnn4, Kcnt2, Kcp, Kctd16, Kctd17, Kctd3, Kdelr2, Kdm3a, Kdm7a, Kdsr, KIAA0586, KIAA1614, Kidins220, Kif12, Kif17, Kif19a, Kif1b, Kif20b, Kif26a, Kif26b, Kifbp, Kifc3, KIR2DL4, Klc3, Klhdc3,
Klhdc7a, Klhdc9, Klhl14, Klhl20, Klhl24, Klhl3, Klhl34, Klhl42, Klk1, Klk12, Klk4, Klrb1, Klrc1, Kmt2d, Kng1, Knstrn, Kpna1, Kremen1, Krt10, Krt15, Krt2, Krt23, Krt28, Krt4, Krt5,
KRT6C, Krt71, Krt76, KRTAP10-11, KRTAP13-3, Krtap15-1, Krtap29-1, Krtap3-3, Krtap4-1, KRTAP4-12, KRTAP4-3, KRTAP4-5, KRTAP5-11, Krtap5-2, Krtap7-1, Krtcap2, Kyat3, L1cam, L1td1, L2hgdh, L3hypdh, Lair1, Lama4, Lamp2, Lamtor2,
Large2, Layn, Lce1m, Lclat1, Lcn9, Lcorl, Ldaf1, Ldah, Ldb2, Ldlrad3, Lefty1, Lenep, Leng8, Lgals12, LGALS14, Lgals3, LGALS7B, Lhx5, LILRB5, Lim2, LIMS3, Lin28a, Lin54, Lin9, Lman1l,
Lman2l, Lmna, Lmo1, Lnpk, Lnx1, Lnx2, LOC107987479, LOC112694756, Lonp1, Lpin1, Lpl, Lrg1, Lrif1, Lrig3, Lrit2, Lrp5, Lrp8, Lrpap1, Lrrc1, Lrrc10, Lrrc14, Lrrc49, Lrrc59, Lrrc71, Lrriq1,
Lsm1, Lsm12, Lsm8, Lta, Ltbp3, LTO1, Ly6g5b, Ly6g6c, Ly6k, LY6S, Lypd1, Lypd2, Lypla2, Lyrm7, Lysmd4, Lzts3, M6pr, Mab21l4, Magea10, Mageb2, Mageb6-ps, Mak16, Mamstr, Man2a2, Mansc1,
Map3k13, Map3k8, Map4k2, Map4k3, Map4k5, Map6, Map7d3, Map9, Mapk10, Mapk15, Mapk3, Mapk4, Marchf3, Marchf5, Marcol, Marveld2, Mbd5, Mc3r, Mc4r, Mc5r, Mccc1, Mccc2, Mcee, Mcm3, Mcm4,
Mcoln1, Mcoln2, Mcoln3, Mcrip2, Mdh1b, Meaf6, Med16, Med23, Mei1, Mesd, Mesp2, Mettl13, Mettl14, Mettl18, Mfn1, Mfn2, Mfsd1, Mfsd2a, Mgat4d, Mgst1, Mia3, Mical1, Mical2, Micu3, Miip,
Mindy4, Mink1, Mkrn1, Mkx, Mlip, Mlxipl, Mmachc, Mmel1, Mmp12, Mmp27, Mmp28, Mocos, Mocs2, Mogat1, Mogat2, MORC2, Morn1, Mpc1l, Mphosph10, Mphosph9, Mplkip, Mpp2, Mpp3, Mpped1, Mprip,
Mrc1, Mrc2, Mrgpre, Mrgprg, Mrgprx1, Mroh9, Mrpl15, Mrpl30, Mrpl32, Mrpl37, Mrpl45, Mrpl49, Mrpl54, Mrps18a, Mrps21, Mrps24, Mrps25, Mrps26, Mrps30, Mrps31, Msantd5, Msantd7, Msh3, Msln, Msra,
Msrb2, Mt3, Mterf1a, Mterf4, Mtfr1, Mthfr, Mthfsd, Mtmr12, Mtmr6, Mtmr7, Mto1, Mtpn, Mtrex, Mtrfr, Mturn, Mtx3, Muc4, Musk, Mustn1, Mvd, Myadml2, Mybl2, Mybphl, Mycbp, Mycbpap,
Mycn, Myct1, Mydgf, Myg1, Myl7, Mylip, Mylk2, Myo15b, Myo7b, Myo9b, Myod1, N4bp2l1, N4bp3, Naaladl1, Nabp2, Nacad, Nanos1, Nanos3, Nap1l1, Nars1, Nat8, Nbeal1, Ncam1, Ncapg, Ncapg2,
Ncs1, Ndfip1, Ndufa11, Ndufb11, Ndufb3, Ndufb8, Ndufs8, Nedd9, Nek10, Nek2, Nek3, Nek5, Nelfb, Neto1, Neurl3, Neurl4, Nfe2, Nfilz, Nfs1, Nfx1, Ngf, Nherf2, Nhlrc1, Nhlrc2, Nhlrc3,
Nif3l1, Ninj1, Ninj2, Nipal3, Nkain4, Nkd2, Nkrf, Nlrc3, Nlrc4, Nlrp4e, Nlrp9b, Nme1, Nme8, Nmur1, Nnt, Noc3l, Noct, Nol6, Nol7, Nop58, Nopchap1, Nova2, Noxa1, Npas1, Npas2,
Nphp3, Nploc4, Npr2, Nprl3, NPY4R2, Npy5r, Nqo2, Nr1h2, Nr1i2, Nrip2, Nrk, Nrn1l, Nrtn, Nsdhl, Nt5c3, Nt5dc3, Ntaq1, Ntrk1, Nubpl, Nucb2, Nudcd1, Nudcd2, Nudt11, Nudt19, Nudt22,
Nudt6, Nuf2, Nup107, Nup188, Nup214, Nup37, Nup58, NUTM2F, Nvl, Nxf1, Nxn, Nxt1, Oas1b, Oas2, Obi1, Obscn, Ocln, Odf2l, Ogfr, Olfm2, Oosp2, Oprk1, Or10a3, Or10a4, Or10ad1,
OR10G2, Or10g6, Or10g9, Or10q1, Or10x1, Or11h6, Or11h7, Or13a1, OR14A2, OR14C36, Or1n2, Or1r1, Or2ag2, OR2AK2, Or2h1, OR2T5, Or3a1, OR4A16, Or4a47, Or4b1, Or4c12, Or4c15, OR4C16, OR4C45, OR4C46,
OR4C5, Or4d2, Or51b6, Or51f1, OR51V1, Or52d1, Or52k2, Or52n4, Or52r1, Or56a4, Or56b1, Or56b2, Or5al1, Or5an1, Or5b3, Or5c1, Or5d14, Or5d3, OR5H15, OR5P2, OR5T2, Or6b3, OR7A17, OR7G1, OR7G3,
Or8b12, Or8d1, OR8G5, Or8k3, Orai2, Orc4, Orm2, Osbpl2, Osgin1, Osmr, Otc, Otog, Otop2, Otud1, Otud3, P2ry14, P4ha3, Pa2g4, Pabpc4l, Pabpc6, Pagr1a, Pak1ip1, Pam16, Pank3, Panx1,
Panx3, Pag1, Pard3, Pard6a, Parl, Parn, Parp10, Parp14, Parpbp, Parvb, Pate4, Pax8, Pcbp3, Pcdh12, Pcdh18, Pcdha6, Pcdhb15, Pcdhb5, Pcdhga5, Pcnx4, Pcsk1n, Pcsk4, Pcsk6, Pcsk9, Pcyox1l,
Pcyt1b, Pdcd10, Pdcd4, Pdcd7, Pdcl2, Pde10a, Pde2a, Pde3a, Pde6c, Pde6d, Pde6g, Pdf, Pdia4, Pdilt, Pdk2, Pdpn, Pdpr, Pdss2, Pdyn, Pdzd4, Pdzk1, Pdzrn3, Peak1, Pebp4, Pef1,
Per2, Per3, Perp, Pet117, Pfkl, PGAM4, Pgap3, Pgbd1, Pgpep1, Phactr1, Phf11, Phf14, Phkg1, Phlda2, Pi4ka, Pias3, Pid1, Piezo2, Pigu, Pih1d1, Pik3ap1, Pik3c2g, Pik3cg, Pik3r1, Pim3,
Pip5k1b, Pitpnm1, Pitrm1, Pkd1l2, Pkhd1l1, Pkp3, Pla2g1b, Pla2g2a, Pla2g2f, Plaat1, Plaat3, Plac8l1, Plcb2, Plcd3, Plcg1, Pld4, Plekhb1, Plekhb2, Plekhg3, Plekhg6, Plin4, Plod1, Plp2, Plppr2, Plppr3,
Plppr4, Plrg1, Pls3, Plscr1, Plscr4, Plscr5, Plxdc2, Plxna4, Plxnb2, Pm20d1, Pmaip1, Pmch, Pnisr, Pnkp, Pnma1, Pnma2, Pnpla1, Pnpo, Pofut2, Poglut1, Pold4, Polr1d, Polr2f, Rbp7, Polr2m,
Polr3a, Polrmt, Pomgnt1, Pon2, Pon3, Potefam1, Pou4f3, Ppargc1b, Ppdpf, Ppef2, Ppfia4, Ppil2, Ppil3, Ppil6, Ppm1j, Ppp1cb, Ppp1cc, Ppp1r14a, Ppp1r15b, Ppp1r16a, Ppp1r17, PPP1R2B, Ppp1r8, Ppp2r1a, Ppp5c,
Pprc1, Ppy, Pqbp1, Pradc1, Praf2, PRAMEF7, Prcc, Prcp, Prdm14, Prdm4, Prdx5, Prelid2, Prelid3b, Prickle3, Prickle4, Prima1, Prkar1b, Prkca, Prkcsh, Prkd2, Prl, Proc, Prom1, Prpf31, Prpf39,
Prph2, Prr15, Prr19, PRR23B, Prr27, Prr32, Prr36, Prrg1, Prrg4, Prrt2, Prrt4, Prrx2, Prss2, Prss41, Prss56, Prtn3, Psenen, Psma2, Psma3, Psmb5, Psmc4, Psmd7, Ptbp2, Ptdss2, Ptges2,
Ptgfr, Ptgfrn, Ptk6, Ptk7, Ptn, Ptov1, Ptpn13, Ptpn4, Ptpn7, Ptpra, Ptprj, Ptprk, Ptprt, Ptpru, Pttg1ip2, Ptx4, Pum1, Pvalb, Pwp1, Pxdn, Pxmp4, Pxylp1, Tns1, Pycr1, Pzp2,
Qars1, Qsox2, Rab37, Rab3gap2, Rab3ip, Rab40b, Rab43, Rab7, Rabac1, Rabgap1l, Rack1, Rad50, Rad54l2, Radil, Radx, Raet1e, Ralgapa2, Ralgds, Ran, Rapgefl1, Rasgef1a, Rasl12, Rassf3, Rbbp5, Rbm15,
Rbm18, Rbm24, Rbm41, RBMY1D, Rcan1, Rcan2, Rcan3, Rccd1, Rdx, Recql4, Reep4, REG1B, Rell2, Rer1, Ret, Retn, Retnlb, Rexo2, Rexo4, Rfc4, Rfx1, Rgs2, Rgs7, Rgsl1, Rhof,
Rhov, Ric8a, RIMBP3C, Rin1, Rin2, Rinl, Rint1, Riok2, Riox1, Ripor1, Ripor2, Rlbp1, Rlf, Rln1, Rln3, Rmdn3, Rnase1, Rnase12, Rnase9, Rnasel, RNASET2, Rnf103, RNF113A, Rnf114, Rnf122,
Rnf126, Rnf128, Rnf139, Rnf14, Rnf17, Rnf183, Rnf213, Rnf223, Rnf41, Rnf6, Rnft2, Romo1, Rora, Rorc, Rph3al, Rpia, Rpl29, Rpl35, Rpp21, Rpp40, Rprd1b, Rps13, Rps20, Rps6ka4, Rps6kc1,
Rps6kl1, Rps8, Rpusd1, Rpusd4, Rrad, Rragd, Rreb1, Rrp15, Rrp1b, Rsbn1l, Rskr, Rsph10b, Rspo1, Rspo2, Rtca, Rtcb, Rtl8c, Rtp3, Rtraf, Rufy4, Runx3, Rusc2, Ruvbl1, Ruvbl2, Rwdd4a,
Rxfp1, Rxfp4, S100a2, S100pbp, S1pr1, S1pr4, S1pr5, Sacm1l, Samd11, Sar1b, Sarm1, Sart3, Saxo1, Saxo4, Sbf1, Sbspon, Scaf1, Scarf1, Scg5, Scgb1a1, Scgb3a1, Scmh1, Scn11a, Scn1b, Scn3b,
Scn4b, Scn7a, Scnn1a, Scrn1, Scube1, Sdccag8, Sde2, Sdha, Sdr42e2, Sec13, Sec14l1, Sec14l2, Sec16a, Sec23a, Sec23ip, Sec24a, Sec31a, Sec61a2, Selenbp1, Selenok, Selenop, Sem1, Sema3b, Sema5b, Sema6b,
Senp2, Sephs2, Sepsecs, Septin11, Serinc4, SERPINA1, SERPINA3, Serpina6, Serpina7, SERPINB1, Serpinb10, SERPINB3, Serpinb6a, Serpinb9, Serpinf2, Serpini1, Sertad3, Sesn3, SETSIP, Sez6l, Sf3a1, Sf3a3, Sf3b6, Sfr1, Sfswap,
Sft2d3, SFTPA2, Sfxn4, Sgcb, Sgcd, Sgcg, SGO2, Sgpp2, Sh2d1b1, Sh2d2a, Sh2d3c, Sh2d5, Sh3pxd2a, Sh3rf1, Shc3, Shfl, Shisa4, Shisal1, Shpk, Shroom2, SIGLEC16, Sigmar1, Sirpb1a, Sirt1, Sirt7,
Six1, Skor1, Slamf1, Slamf8, Slc10a4, Slc12a9, Slc13a3, Slc13a5, Slc16a12, Slc17a1, Slc17a6, Slc19a1, Slc19a2, Slc1a4, Slc22a13, SLC22A9, Slc23a1, Slc24a1, Slc24a3, Slc24a4, Slc25a12, Slc25a15, Slc25a21, Slc25a23, Slc27a5,
Slc29a3, Slc29a4, Slc2a4, Slc2a7, Slc2a8, Slc30a10, Slc30a2, Slc30a7, Slc33a1, Slc34a3, Slc35b4, Slc35f2, Slc37a2, Slc38a1, Slc38a4, Slc39a12, Slc39a4, Slc39a8, Slc41a1, Slc44a5, Slc46a2, Slc48a1, Slc49a3, Slc5a1, Slc5a12,
SLC60A2, Slc6a1, Slc6a2, Slc6a3, Slc6a9, Slc75a1, Slc7a3, Slc7a6, Slc7a8, Slc9a3, Slc9b2, SLCO1A2, SLFN12L, Slit3, Smad2, Smap2, Smarcad1, Smarcc1, Smim22, Smim26, Smim33, Smim39, Smpd2, Smpd3, Smpx,
Smtn, Snap29, Snap91, Snd1, Snrnp25, Snrnp40, Snrpa, Snrpn, Snta1, Snx1, Snx22, Soat2, Socs3, Sod3, Sorbs1, Xdh, Sox13, Sp140, Sp6, Sp9, Spaca4, Spag6, Spam1, Spata17, Spata2l,
SPATA31F1, Spata31h1, Spata4, Spata7, Spdl1, SPDYE21, Spef2, Spesp1, Sphk1, Spib, SPIN2B, Spindoc, SPINK9, Spns1, Spop, Spopl, Spred1, Spryd7, Sptan1, Spz1, Sqor, Srarp, Srd5a2, Srfbp1, Srgn,
Srms, Srp54a, Srpk2, Srpx, Srrm3, Ssb, Ssh3, Ssmem1, Ssr2, Ssrp1, Ssu72, SSX4B, St13, St6galnac2, Stac, Steap3, Stim1, Stim2, Sting1, Stk32a, Stk4, Stk40, Stmn4, Stmnd1, Stom,
Stpg1, Strip1, Stum, Stx1b, Stx4a, Stxbp6, Suds3, Sult2a1, Sumo2, Supt5, Sv2b, Svbp, Svs3a, Swi5, Sybu, Sycp3, Syde1, Sympk, Sync, Syne4, Syngap1, Syngr3, Syngr4, Synj2bp, Synpo2,
Syt13, Syt14, Syt15, Syt4, Syt5, Sytl1, TAAR8, Taar9, Tac4, TAF1L, Taf7l, Taf9, Tafa1, Tafa3, Tagln3, Tank, Tardbp, TAS2R10, TAS2R13, TAS2R14, Tas2r146-ps1, Tbata, Tbc1d16, Tbc1d19, Tbc1d32,
Tbc1d4, Tbc1d8b, Tbcc, Tbl2, Tbx20, Tc2n, Tcf7l1, Tcf7l2, TCL1B, TCP11X1, Tdrd1, Tdrd5, Tdrkh, Tead2, Teddm1a, Tefm, Tekt2, Tektip1, Tenm4, Terf1, Terf2, Tert, Tet3, Tex13b, Tex13d,
Tex2, Tex264, Tex44, Tex52, Tfam, Tfap2a, Tfcp2l1, Tfg, Tfpt, Tgfbr3, TGIF2LY, Tgm1, Thbs2, Them5, Thoc2, Thoc3, Thrb, Tial1, Ticam1, Tie1, Tigar, Tigd5, Timm17b, Timm8a1, Timm9,
Timp2, Timp4, Tinagl1, Tjp3, Tlcd2, Tle1, Tle2, Tle3, Tlnrd1, Tlr3, Tlr7, Tm2d2, Tm4sf20, Tmbim4, Tmcc3, Tmco5a, Tmed1, Tmed10, Tmed5, Tmeff2, Tmem100, Tmem106a, Tmem106b, Tmem106c, Tmem109,
Tmem119, Tmem126a, Tmem138, Tmem140, Tmem143, Tmem150b, Tmem151b, Tmem154, Tmem175, Tmem177, Tmem184b, Tmem19, Tmem190, Tmem209, Tmem221, Tmem248, Tmem25, Tmem39b, Tmem45a, Tmem45b, Tmem47, Tmem50b, Tmem52, Tmem64, Tmem86b,
Tmem87a, Tmem88, Tmem8b, Tmprss2, Tmt1b, Tmtc3, Tmx4, Tnfaip8, Tnfrsf14, Tnfrsf8, Tnfsf14, Tnfsf15, Tnni3, Tnpo1, Tns3, Tomm20, Tomm7, Tomm70a, Tor1aip2, Tox2, TP53BP2, Tpbgl, Tpcn2, Tpd52l2, Tpte,
Traf3, Traf3ip3, Trappc11, Trappc14, Trappc5, Trdmt1, Treml1, Trerf1, Trim26, Trim33, Trim37, Trim43b, Trim45, Trim5, TRIM6-TRIM34, Trim69, Trip11, Trmt11, Trmu, Trp53i11, Trp53rkb, Trpc5, Trpm7, Trpt1, Trpv6,
Tsbp1, Tsga10, Tsga13, Tslp, Tspan11, Tspan2, Tspan31, Tspan32, Tspoap1, Tssc4, Tssk2, Ttc21a, Ttc29, Ttc34, Ttc6, Ttf2, Tti1, Ttll1, Tub, Tuba1a, Tubb2a, Tubgcp2, Tubgcp4, Tubgcp5, Tubgcp6,
Tufm, Tulp4, Tut1, Txlng, Txndc15, Txnl1, Tyw3, Tyw5, U2af1l4, U2surp, Uba3, Uba6, Ubac1, Ubd, UBE2L5, Ube2q2, Ube2s, Ube2z, Ubfd1, Ubn1, Ubxn11, Ubxn6, Uchl1, Uck1, Ucma,
Ucn2, Ugcg, Ugt1a7c, Ugt2a2, Uhmk1, Uhrf2, Ulk3, Unc13c, Unc13d, Unk, Upf3a, Upk1a, Uprt, Uqcc2, Uqcrc2, Urgcp, Ushbp1, Usp18, Usp19, Usp20, Usp30, Usp36, Usp42, Usp9x, Uspl1,
UTP14C, Utp23, Vapb, Vars1, Vat1l, Vcp, Vcpip1, Vmac, Vmo1, VN1R4, VN1R5, Vopp1, Vpreb3, Vps13a, Vps26b, Vps37c, Vps37d, Vps72, Vrk2, Vrk3, Vsig10l, Vsnl1, Vstm2a, Vstm4, Vta1,
Wapl, Washc5, Wdr13, Wdr41, Wdr45, Wdr49, Wdr7, Wdr73, Wdr90, Wdr91, Wfdc13, Wfdc2, Wfdc3, Wfikkn1, Wfikkn2, Wfs1, Wnt11, Wnt5a, Wnt9a, Xbp1, Xcr1, Xkr7, Xpnpep3, Xrcc1, Xrra1,
YAE1, Yars1, Yeats4, Yipf6, Ypel2, Zan, Zbtb32, Zbtb40, Zbtb8os, Zc3h12d, Zc3hc1, Zc4h2, Zcchc12, Zcchc17, Zcchc2, Zcchc4, Zcchc9, Zdhhc1, Zdhhc2, Zdhhc23, Zdhhc8, Zfat, Zfp112, Zfp128, Zfp202,
Zfp24, Zfp281, Zfp3, Zfp365, Zfp37, Zfp385a, Zfp426, Zfp474, Zfp488, Zfp511, Zfp574, Zfp580, Zfp593, Zfp609, Zfp638, Zfp770, Zfp804a, Zfp92, Zfpm2, Zfyve26, Zkscan17, Zkscan4, Zmat2, Zmat4, Zmynd8,
ZNF213, ZNF233, ZNF248, ZNF266, ZNF274, ZNF286A, ZNF324B, ZNF34, ZNF429, ZNF45, ZNF469, ZNF561, ZNF724, ZNF747, ZNF780A, ZNF839, ZNF845, Znrf2, Zp3, Zpld1, Zpr1, Zswim5
